Organism: Drosophila melanogaster
Source: FlyEnrichr library GO Molecular Function 2018
Set type: genes annotated to a Gene Ontology molecular function

Genes (47):
CG11726, eIF1, eIF1A, eIF2A, eIF2alpha, eIF2Balpha, eIF2Bbeta, eIF2Bdelta, eIF2Bepsilon, eIF2beta, eIF2Bgamma, eIF2D, eIF2gamma, eIF3a, eIF3b, eIF3c, eIF3d1, eIF3d2, eIF3e, eIF3f1, eIF3f2, eIF3g1, eIF3g2, eIF3h, eIF3i,
eIF3j, eIF3k, eIF3l, eIF4A, eIF4B, eIF4E1, eIF4E3, eIF4E4, eIF4E5, eIF4E6, eIF4E7, eIF4G1, eIF4G2, eIF4H1, eIF4H2, eIF5, eIF5B, eIF6, mIF2, mIF3, mxt, NAT1

Gene set: translation initiation factor activity (GO:0003743)
